Organism: Macaca mulatta
Source: Gene Ontology annotations
Aspect: cellular component
Evidence codes: IBA biological aspect of ancestor; IEA electronic annotation; ISS sequence or structural similarity

Genes annotated directly (3):
- PCGF1 (polycomb group ring finger 1): part of, IBA
- CBX6 (chromobox 6): part of, IBA
- RING1 (ring finger protein 1): part of, IEA; ISS

Genes annotated directly: part of, IEA (4):
CBX7, COMMD3, RNF2, SAMD7

Genes annotated directly: part of, IEA; IBA (4):
CBX2, PCGF2, PHC2, PHC3

Genes annotated directly: part of, IBA; IEA (5):
BMI1, CBX4, CBX8, PCGF6, PHC1

GO term: PRC1 complex
A multiprotein complex that mediates monoubiquitination of lysine residues of histone H2A (lysine-118 in Drosophila or lysine-119 in mammals). The complex is required for stable long-term maintenance of transcriptionally repressed states and is involved in chromatin remodeling.
Identifier: GO:0035102
Synonyms: Polycomb repressive complex 1
Parent terms: is a nuclear ubiquitin ligase complex; is a PcG protein complex
